Organism: Caenorhabditis elegans
Source: Gene Ontology annotations
Aspect: biological process
Evidence codes: NAS non-traceable author statement

Genes annotated directly (6):
- mcm-5: involved in, NAS PMID:21146520
- mcm-2: involved in, NAS PMID:21146520
- mcm-4: involved in, NAS PMID:21146520
- mcm-7: involved in, NAS PMID:21146520
- mcm-6: involved in, NAS PMID:21146520
- mcm-3: involved in, NAS PMID:21146520

Complexes and other annotated entities (1):
- MCM complex: involved in, NAS PMID:21146520

GO term: premeiotic DNA replication
The replication of DNA that precedes meiotic cell division.
Identifier: GO:0006279
Synonyms: DNA replication involved in S phase involved in meiotic cell cycle; DNA replication involved in S-phase involved in meiotic cell cycle; meiotic cell cycle DNA replication; meiotic nuclear cell cycle DNA replication; nuclear cell cycle DNA replication involved in meiotic cell cycle
Parent terms: is a nuclear DNA replication; is a meiotic cell cycle process
